Gene list: PMC7863452-12920 2021 883 MOESM5 ESM.xls-SRG 13 GE2-HCC Vs 17NT-GENENAME CASZ1
Species: Homo sapiens
Database: Enrichr library Rummagene transcription factors
Study: PMC7863452
Set type: gene sets mined from supplementary tables of open-access papers
Resource: https://rummagene.com/

Genes (748):
ABCA8, ABCC10, ACAA1, ACAA2, ACACA, ACAT1, ACMSD, ACSM5, ADAM33, ADAMTS1, ADAMTS2, ADAMTSL2, ADAMTSL3, ADAMTSL4, ADGRG7, ADH1A, ADH1B, ADH1C, ADH4, ADHFE1, ADI1, ADM2, ADNP, ADRA1A, ADRA1B,
AEBP1, AFM, AGO2, AGXT2, AHNAK, AHSA1, AIG1, AKR7A2, AKR7A3, AKR7L, ALDH18A1, ALDH2, ALDH3A2, ALDH5A1, ALDH6A1, ALDOB, AMDHD1, ANAPC1, ANAPC11, ANGPTL1, ANK3, ANO1, ANTXR2, ANXA10, AOX1,
APCS, AQP1, AQP3, AR, ARG1, ARHGAP11A, ARHGEF10, ARHGEF39, ASF1B, ASNS, ASPM, ASPN, ASS1, ATAD2, ATL1, ATOH8, ATP5MC1, AURKA, AURKB, B3GALNT2, BCL7A, BCO2, BGN, BIRC5, BMP10,
BMP5, BMPER, BOLA2, BOLA2B, BOLA3, BOP1, BUB1B, BZW2, C1R, C1S, C3, C6, C7, C8A, C9, CACNA2D1, CACYBP, CAD, CALCRL, CASP2, CCBE1, CCDC134, CCDC167, CCDC3, CCDC71L,
CCDC80, CCL19, CCL2, CCL21, CCN5, CCNA2, CCNB2, CCNE1, CCR10, CCT3, CD14, CD302, CD81, CDC20, CDC25A, CDCA7L, CDH19, CDK1, CDK2, CDK4, CDKN2A, CELA2A, CELA2B, CENPF, CENPI,
CENPM, CFAP251, CFB, CFHR1, CFHR2, CFHR3, CFHR4, CFI, CFTR, CGREF1, CH25H, CHAF1A, CHEK2, CHST13, CHST4, CHST7, CIB2, CLDN10, CLEC14A, CLEC1B, CLEC3B, CLEC4G, CLGN, CLIP4, CLYBL,
CMSS1, CNDP1, CNIH4, CNOT11, COL14A1, COL6A1, COL6A2, COLEC10, COMMD4, COX7A1, CP, CPED1, CPT2, CREG1, CRHBP, CRISPLD2, CRTC2, CSE1L, CSNK2B, CTNNBL1, CTSA, CUTA, CUX2, CXCL1, CXCL12,
CXCL14, CXCL2, CXCL3, CYBRD1, CYGB, CYP1A2, CYP2B6, CYP2C18, CYP2C19, CYP2C9, CYP2J2, CYP4A11, CYP4A22, CYP4F11, CYP4F12, CYP4F2, CYP4F3, DCHS1, DCN, DDX11, DDX11L8, DDX12P, DDX39A, DGAT1, DHODH,
DIP2C, DLC1, DMGDH, DNAJB11, DNASE1L3, DNMT3A, DNPH1, DPT, DSEL, DSPP, DTL, E2F1, E2F2, ECE2, ECHS1, ECM1, EDN1, EEF1E1, EFEMP1, EGR2, EHHADH, EMILIN1, ENG, ENTREP3, ENY2,
EPS8L1, ERN2, ESCO2, ESPL1, ESR1, EVA1C, EXOSC4, F3, FAHD2A, FAHD2B, FAM222B, FAM234A, FAM90A1, FAM90A10, FAM90A12, FAM90A13, FAM90A14, FAM90A15, FAM90A16, FAM90A17, FAM90A18, FAM90A19, FAM90A20, FAM90A22, FAM90A23,
FAM90A24, FAM90A26, FAM90A27P, FAM90A2P, FAM90A5, FAM90A7, FAM90A8, FAM90A9, FANCG, FAT4, FBLN5, FBP1, FCN1, FCN2, FDPS, FGA, FGB, FGD5, FGFR4, FGL1, FHL1, FHL2, FILIP1L, FMOD, FOLH1,
FOLH1B, FOS, FOSB, FOXA1, FOXRED2, FZD5, GABRP, GALNT15, GALNT16, GAS1, GAS6, GDF2, GEM, GGT5, GHR, GINS1, GINS2, GLMP, GLS2, GLYAT, GNAZ, GOT1, GPAA1, GPATCH4, GPC3,
GPIHBP1, GPR176, GRK5, GSN, GTPBP2, GUCY1B1, H1-2, H1-3, H1-4, H1-5, H2AC12, H2AC18, H2AC19, H2AC20, H2AC21, H2AC4, H2AC7, H2AC8, H2BC11, H2BC13, H2BC18, H2BC5, H3C13, H3C14, H3C15,
H3C2, H4C1, H4C11, H4C12, H4C13, H4C14, H4C15, H4C16, H4C2, H4C3, H4C4, H4C5, H4C6, H4C8, H4C9, HAMP, HAND2, HELLS, HGF, HHIP, HJURP, HMBS, HMGCL, HNMT, HOMER2,
HP, HPD, HPR, HSD11B1, HSD17B2, HSP90AB1, HSP90AB3P, HSPB1, HSPB2, HSPB6, HTRA1, HTRA2, IFT88, IGFBP3, IGFBP6, IGFBP7, IL13RA1, IL18R1, IL33, IL33R, IL6, ILF2, ILF3, INMT, IPPK,
IQGAP3, ITGA9, ITGB3BP, ITPRIP, IVD, JDP2, JPT1, JUNB, KBTBD11, KDSR, KIF20A, KIF22, KIF23, KIFC1, KPNA2, LAMC3, LBR, LDB2, LEPR, LHFPL6, LNX2, LONRF2, LOXL1, LRG1, LSM2,
LSM4, LUM, MAD2L1, MAD2L1BP, MAF1, MAMSTR, MAN1C1, MAOB, MARCO, MAT1A, MAZ, MBL2, MCM2, MCM3, MCM5, MCM6, MCM7, MCM8, MDK, MED24, MED30, METTL1, MEX3A, MFAP4, MFSD2A,
MGST1, MIF, MIS18A, MKI67, MKKS, MMD, MMP19, MMP7, MMP9, MOXD1, MPDZ, MPZL1, MRGBP, MRGPRF, MRO, MSH2, MSH5, MSI1, MSTO1, MT1X, MT2A, MTHFR, MUC6, MXD3, MYBL2,
MYL6B, MYLK, MYO19, MYO1B, MYOM2, N4BP2L1, NAMPT, NAPSA, NAXE, NCAPD2, NCAPH2, NCOA7, NDUFB9, NECTIN1, NEXN, NFASC, NFIC, NGFR, NKD2, NME1, NNMT, NOC4L, NOP56, NPC1, NPM3,
NPR3, NR4A1, NREP, NRG1, NRM, NRSN2, NSUN6, NT5DC2, NTRK2, NUDT7, NUP62, NUSAP1, OGDHL, OLFM1, OPN3, OSBPL1A, OSBPL3, OSBPL5, P3H2, PAFAH1B3, PALLD, PAQR4, PAQR9, PARP1, PCDH7,
PCLAF, PCNA, PDE1A, PDE2A, PDE7B, PDGFRA, PEDS1, PEDS1-UBE2V1, PEG10, PEX11G, PFDN6, PHB1, PHLDA1, PHYHD1, PIGS, PIK3R2, PITPNM3, PKMYT1, PLAC8, PLIN2, PLK1, PLXNC1, PMCH, PMCHL1, PMCHL2,
PMP22, PODN, POLA2, POLG, PPP1R12B, PPP1R14A, PROS1, PRR11, PRRC2A, PTGIR, PTGS2, PTN, PTPRD, PTPRS, PTTG1, PTTG2, PTTG3P, PYCR1, PYCR3, PYGO2, PZP, R3HDM1, RAF1, RAI2, RASGEF1B,
RASL11A, RASL11B, RBM34, RBMS3, RCAN2, RCC1, RDH5, RECQL4, REPS2, RFC4, RFXANK, RGN, RGS2, RGS7BP, RIDA, RIPOR3, RNASEH2A, RND3, RNF125, RNF26, RNF43, RNFT2, ROBO1, ROMO1, RPAP1,
RPL22L1, RPL8, RPLP0, RPLP0P6, RPS15, RPS21, RPS6KA2, RPTOR, RRP9, RSPO3, RTL5, RUMY1, RUMY2, RUMY3, RUMY4, SAA4, SAC3D1, SAMD10, SARDH, SCAF1, SCAMP3, SCN7A, SCNM1, SCNN1A, SCP2,
SDS, SELENOP, SELP, SEMA4G, SERF1A, SERF1B, SERPINA11, SERPING1, SGCA, SHBG, SIAE, SLC16A2, SLC1A7, SLC22A1, SLC22A3, SLC25A47, SLC26A6, SLC27A2, SLC27A5, SLC2A9, SLC35D1, SLC38A2, SLC39A1, SLC39A14, SLC3A1,
SLC46A3, SLC4A4, SLC50A1, SLC6A9, SLCO1B1, SLCO1B3, SLCO1B7, SLCO3A1, SLIT3, SMAD6, SMARCC1, SMC2, SMC4, SMIM14, SMOC2, SNORC, SNRPD1, SNRPE, SOCS2, SOD3, SORD, SPATS2, SQLE, SRD5A1, SRPX,
SSC5D, SSRP1, ST3GAL6, ST6GAL2, STAB2, STEAP3, STEAP4, STIL, STMN1, STRBP, SUSD2, SUV39H1, SVEP1, SYNPO2, SYTL4, TACC3, TAGLN, TAOK2, TAT, TBXA2R, TCF3, TCIM, TDO2, TEK, TET1,
THBS1, TIMCC, TIMP3, TIPRL, TK1, TKT, TMED6, TMEM204, TMEM221, TMEM45A, TMEM82, TMEM98, TMPRSS2, TNFRSF11B, TNFSF11, TNFSF13, TNS1, TNXA, TNXB, TOMM20, TOMM40, TOMM6, TONSL, TOP2A, TPM3,
TPSAB1, TPSB2, TPX2, TRAF2, TRIM24, TRIM27, TRIM28, TRIM31, TRIP13, TRO, TTC19, TTC36, TTK, TUBB, TUBE1, TUBG1, TUBG2, UBAP2, UBAP2L, UBE2C, UGT2B10, UGT2B11, UGT2B15, UGT2B17, UGT2B28,
UGT2B4, UGT2B7, UQCC2, VARS1, VIL1, VIPR1, VOPP1, VWA8, WASHC5, WDR62, WLS, WNK3, XDH, XPO5, XPOT, ZFP36, ZG16, ZIC5, ZKSCAN3, ZKSCAN4, ZNF462, ZNF775, ZSWIM6
